Organism: Macaca mulatta
Source: Gene Ontology annotations
Aspect: molecular function
Evidence codes: IBA biological aspect of ancestor; IEA electronic annotation

Genes annotated directly (7):
- AOC1 (amine oxidase copper containing 1): enables, IBA; IEA
- AOC2 (amine oxidase copper containing 2): enables, IEA; IBA
- IL4I1 (interleukin 4 induced 1): enables, IEA
- LOC708053 (amine oxidase [copper-containing] 3): enables, IEA
- MAOA (monoamine oxidase A): enables, IEA; IBA
- MAOB (monoamine oxidase B): enables, IEA; IBA
- VCAM1 (vascular cell adhesion molecule 1): enables, IEA

Further genes annotated to more specific terms (2):
- DAO (D-amino acid oxidase)
- DDO (D-aspartate oxidase)

GO term: primary methylamine oxidase activity
Catalysis of the reaction: a primary methyl amine + H2O + O2 = an aldehyde + H2O2 + NH4+.
Identifier: GO:0008131
Synonyms: primary-amine:oxygen oxidoreductase (deaminating) activity
Parent terms: is a monoamine oxidase activity
Child terms with annotated genes: L-amino-acid oxidase activity (1); D-amino-acid oxidase activity (2)
